GO term: positive regulation of granulocyte macrophage colony-stimulating factor production
Species: Sus scrofa
Database: Gene Ontology annotations
Description: Any process that activates or increases the frequency, rate, or extent of granulocyte macrophage colony-stimulating factor production.
Identifier: GO:0032725
Synonyms: positive regulation of GM-CSF production; positive regulation of granulocyte macrophage colony stimulating factor production; up regulation of granulocyte macrophage colony-stimulating factor production; up-regulation of granulocyte macrophage colony-stimulating factor production; upregulation of granulocyte macrophage colony-stimulating factor production
Parent terms: is a positive regulation of cytokine production; is a regulation of granulocyte macrophage colony-stimulating factor production; is a positive regulation of protein metabolic process
Regulates: positively regulates granulocyte macrophage colony-stimulating factor production
Aspect: biological process
Evidence codes: IEA electronic annotation

Genes annotated directly: involved in, IEA (7):
- ISL1 (ISL LIM homeobox 1)
- TLR9 (toll like receptor 9)
- IL12B (interleukin 12B)
- IL17D (interleukin 17D)
- RIGI (RNA sensor RIG-I)
- IL23A (interleukin 23 subunit alpha)
- IL18 (interleukin 18)
